Organism: Schizosaccharomyces pombe
Source: PomBase single-locus phenotype annotations

Genes whose perturbation gives this phenotype (1):
- bqt1 (bouquet formation protein Bqt1): bqt1delta (deletion, microscopy) PMID:27889481

Phenotype: abolished meiotic spindle microtubule nucleation from new spindle pole body during meiosis II
A cellular process phenotype in which nucleation of spindle microtubules from the new spindle pole body does not occur during the second meiotic nuclear division.
Identifier: FYPO:0007485
Synonyms: abolished meiotic spindle microtubule nucleation from new SPB during meiosis II; abolished meiotic spindle microtubule nucleation from new spindle pole body during second meiotic nuclear division; abolished spindle microtubule nucleation from new spindle pole body during meiosis II
Parent terms: is a abnormal spindle assembly during meiosis II; is a abnormal microtubule nucleation
